Arginine and proline metabolism
Danio rerio, FishEnrichr library KEGG 2019

Set type: genes taking part in a curated pathway

Genes (59):
- agmat (agmatinase (putative))
- aldh16a1 (aldehyde dehydrogenase 16 family, member A1)
- aldh18a1 (aldehyde dehydrogenase 18 family, member A1)
- aldh2.1 (aldehyde dehydrogenase 2 family member, tandem duplicate 1)
- aldh2.2 (aldehyde dehydrogenase 2 family member, tandem duplicate 2)
- aldh3a1 (aldehyde dehydrogenase 3 family, member A1)
- aldh3a2a (aldehyde dehydrogenase 3 family, member A2a)
- aldh3a2b (aldehyde dehydrogenase 3 family, member A2b)
- aldh4a1 (aldehyde dehydrogenase 4 family, member A1)
- aldh7a1 (aldehyde dehydrogenase 7 family, member A1)
- aldh9a1a.1 (aldehyde dehydrogenase 9 family, member A1a, tandem duplicate 1)
- aldh9a1b (aldehyde dehydrogenase 9 family, member A1b)
- amd1 (adenosylmethionine decarboxylase 1)
- aoc1 (amine oxidase copper containing 1)
- arg1 (arginase 1)
- arg2 (arginase 2)
- ckba (creatine kinase, brain a)
- ckbb (creatine kinase, brain b)
- ckma (creatine kinase, M-type a)
- ckmb (creatine kinase, M-type b)
- ckmt1 (creatine kinase, mitochondrial 1)
- ckmt2a (creatine kinase, mitochondrial 2a (sarcomeric))
- ckmt2b (creatine kinase, mitochondrial 2b (sarcomeric))
- cndp2 (carnosine dipeptidase 2)
- dao.1 (D-amino acid oxidase, tandem duplicate 1)
- dao.2 (D-amino acid oxidase, tandem duplicate 2)
- dao.3 (D-amino acid oxidase, tandem duplicate 3)
- gamt (guanidinoacetate N-methyltransferase)
- gatm (glycine amidinotransferase (L-arginine:glycine amidinotransferase))
- got1 (glutamic-oxaloacetic transaminase 1, soluble)
- got2a (glutamic-oxaloacetic transaminase 2a, mitochondrial)
- got2b (glutamic-oxaloacetic transaminase 2b, mitochondrial)
- hoga1 (4-hydroxy-2-oxoglutarate aldolase 1)
- l3hypdh (trans-L-3-hydroxyproline dehydratase)
- lap3 (leucine aminopeptidase 3)
- maoa (monoamine oxidase a)
- nos1 (nitric oxide synthase 1 (neuronal))
- nos2a (nitric oxide synthase 2a, inducible)
- nos2b (nitric oxide synthase 2b, inducible)
- oat (ornithine aminotransferase)
- odc1 (ornithine decarboxylase 1)
- p4ha1a (prolyl 4-hydroxylase, alpha polypeptide I a)
- p4ha1b (prolyl 4-hydroxylase, alpha polypeptide I b)
- p4ha2 (procollagen-proline, 2-oxoglutarate 4-dioxygenase (proline 4-hydroxylase), alpha polypeptide 2)
- p4ha3 (prolyl 4-hydroxylase, alpha polypeptide III)
- paox1 (polyamine oxidase (exo-N4-amino) 1)
- prodh2 (proline dehydrogenase 2)
- prodha (proline dehydrogenase (oxidase) 1a)
- prodhb (proline dehydrogenase (oxidase) 1b)
- pycr1a (pyrroline-5-carboxylate reductase 1a)
- pycr1b (pyrroline-5-carboxylate reductase 1b)
- pycr3 (pyrroline-5-carboxylate reductase 3)
- sat1a.1 (spermidine/spermine N1-acetyltransferase 1a, duplicate 1)
- sat1a.2 (spermidine/spermine N1-acetyltransferase 1a, duplicate 2)
- sat2b (spermidine/spermine N1-acetyltransferase family member 2b)
- si:ch211-127i16.2 (si:ch211-127i16.2)
- smox (spermine oxidase)
- sms (spermine synthase)
- srm (spermidine synthase)
